amyloid-beta clearance by cellular catabolic process
Gallus gallus, Gene Ontology annotations

The process in which amyloid-beta is removed from extracellular brain regions by cell surface receptor-mediated endocytosis, followed by intracellular degradation.

Identifier: GO:0150094
Parent terms: is a catabolic process; is a amyloid-beta metabolic process; is a amyloid-beta clearance
Aspect: biological process
Evidence codes: IBA biological aspect of ancestor; IEA electronic annotation

Genes annotated directly (1):
- CD36 (CD36 molecule): involved in, IBA; IEA

Genes annotated directly: involved in, IEA (4):
LRP1, TREM2, LRP4, IDE
